# Weight Loss

Organism: Mus musculus
Source: Rat Genome Database disease ontology annotations
Evidence codes: EXP inferred from experiment; ISO sequence orthology

Decrease in existing BODY WEIGHT.

Genes annotated directly (71):
- Tsc22d3 (TSC22 domain family, member 3): ISO from CTD PMID:22556341
- Ins1 (insulin I): EXP from CTD PMID:29682576
- Ifna2 (interferon alpha 2): ISO from CTD PMID:1670585
- Snca (synuclein, alpha): ISO from CTD PMID:32278788
- Sod1 (superoxide dismutase 1, soluble): ISO from CTD PMID:24163136
- Cnr2 (cannabinoid receptor 2): ISO from CTD PMID:27611972
- Ryr1 (ryanodine receptor 1, skeletal muscle): ISO from ClinVar PMID:25741868
- Csf2 (colony stimulating factor 2 (granulocyte-macrophage)): ISO from CTD PMID:38348709
- F8 (coagulation factor VIII): ISO from ClinVar PMID:19473423
- Otud7b (OTU domain containing 7B): ISO from CTD PMID:36639017
- Cln6 (ceroid-lipofuscinosis, neuronal 6): ISO from CTD PMID:23789114
- Epo (erythropoietin): ISO from CTD PMID:8260696
- Slc45a2 (solute carrier family 45, member 2): ISO from ClinVar PMID:25741868
- Atp13a2 (ATPase type 13A2): ISO from ClinVar PMID:25741868
- Apc (APC, WNT signaling pathway regulator): ISO from CTD PMID:24431404
- Il4 (interleukin 4): ISO from CTD PMID:24314293
- Adipoq (adiponectin, C1Q and collagen domain containing): ISO from CTD PMID:18230824
- Ren2 (renin 2 tandem duplication of Ren1): EXP from CTD PMID:27428043
- Pdx1 (pancreatic and duodenal homeobox 1): ISO from ClinVar PMID:25741868
- Atg5 (autophagy related 5): ISO from CTD PMID:26568842
- Ins2 (insulin II): EXP from CTD PMID:29211853; ISO from CTD PMID:22940631
- Pomc (pro-opiomelanocortin-alpha): ISO from CTD PMID:11193135
- Nppc (natriuretic peptide type C): ISO from CTD PMID:37352108
- Lep (leptin): ISO from CTD PMID:27417254
- Crh (corticotropin releasing hormone): ISO from CTD PMID:8986836
- Oxt (oxytocin): ISO from CTD PMID:18562099
- Gnrh1 (gonadotropin releasing hormone 1): ISO from CTD PMID:24431404
- Cd14 (CD14 antigen): ISO from CTD PMID:28411859
- Ltf (lactotransferrin): ISO from CTD PMID:24587916
- Ythdc1 (YTH domain containing 1): ISO from CTD PMID:40772592
- Cnr1 (cannabinoid receptor 1): ISO from CTD PMID:31570772
- Tlr4 (toll-like receptor 4): ISO from CTD PMID:31442584
- Ahr (aryl-hydrocarbon receptor): ISO from CTD PMID:34848246
- Hnf4a (hepatic nuclear factor 4, alpha): ISO from ClinVar PMID:10768098
- Hdac3 (histone deacetylase 3): ISO from CTD PMID:34973135
- Mycbp2 (MYC binding protein 2, E3 ubiquitin protein ligase): ISO from ClinVar PMID:25741868
- Alpk1 (alpha-kinase 1): ISO from CTD PMID:27542954
- Sirt1 (sirtuin 1): ISO from CTD PMID:39719253
- Abca4 (ATP-binding cassette, sub-family A member 4): ISO from ClinVar PMID:11017087
- Abcg5 (ATP binding cassette subfamily G member 5): ISO from ClinVar PMID:25741868
- Psen1 (presenilin 1): ISO from ClinVar PMID:10441572
- Ace2 (angiotensin converting enzyme 2): ISO from CTD PMID:33007385
- Mapt (microtubule-associated protein tau): ISO from CTD PMID:24556215
- Mt1 (metallothionein 1): EXP from CTD PMID:24163136
- Col2a1 (collagen, type II, alpha 1): ISO from CTD PMID:26070417
- Scnn1g (sodium channel, nonvoltage-gated 1 gamma): ISO from ClinVar PMID:12473862
- Il10 (interleukin 10): ISO from CTD PMID:24314293
- Tes (testin LIM domain protein): ISO from CTD PMID:39237074
- Adgrv1 (adhesion G protein-coupled receptor V1): ISO from ClinVar PMID:25741868
- Lif (leukemia inhibitory factor): ISO from CTD PMID:23291613
- Aaas (achalasia, adrenocortical insufficiency, alacrimia): ISO from ClinVar PMID:11159947
- Gh (growth hormone): ISO from CTD PMID:7711889
- Ctla4 (cytotoxic T-lymphocyte-associated protein 4): ISO from ClinVar PMID:28492532
- Piga (phosphatidylinositol glycan anchor biosynthesis, class A): ISO from ClinVar PMID:25741868
- Fbn1 (fibrillin 1): ISO from ClinVar PMID:10874320
- Masp2 (MBL associated serine protease 2): ISO from ClinVar PMID:25741868
- Lrrk2 (leucine-rich repeat kinase 2): ISO from CTD PMID:31174552
- Adora2a (adenosine A2a receptor): ISO from CTD PMID:26526685
- Ace (angiotensin I converting enzyme): ISO from CTD PMID:33007385
- Atg7 (autophagy related 7): ISO from CTD PMID:26568842
- Atp7b (ATPase, copper transporting, beta polypeptide): ISO from CTD PMID:38761876
- Igf2bp1 (insulin-like growth factor 2 mRNA binding protein 1): ISO from CTD PMID:38866309
- Dars2 (aspartyl-tRNA synthetase 2 (mitochondrial)): ISO from ClinVar PMID:17384640
- Fst (follistatin): ISO from CTD PMID:33034787
- Crebbp (CREB binding protein): ISO from ClinVar PMID:16757948
- Atp8b1 (ATPase, class I, type 8B, member 1): ISO from ClinVar PMID:25741868
- Npy (neuropeptide Y): ISO from CTD PMID:25825358
- Tbce (tubulin-specific chaperone E): ISO from ClinVar PMID:16199547
- Sirt4 (sirtuin 4): ISO from CTD PMID:35134463
- Tlr3 (toll-like receptor 3): ISO from CTD PMID:28726298
- Il2ra (interleukin 2 receptor, alpha chain): ISO from ClinVar PMID:23261300

Genes annotated directly: ISO from ClinVar (4):
- Nfasc (neurofascin)
- Taf1 (TATA-box binding protein associated factor 1)
- Ep300 (E1A binding protein p300)
- Trio (triple functional domain (PTPRF interacting))

Further genes annotated to more specific terms (37):
- Atp2a2 (ATPase, Ca++ transporting, cardiac muscle, slow twitch 2)
- Zfp36 (zinc finger protein 36)
- Il1b (interleukin 1 beta)
- Jak2 (Janus kinase 2)
- Lpin1 (lipin 1)
- Tgfb1 (transforming growth factor, beta 1)
- Il6 (interleukin 6)
- Atp2a1 (ATPase, Ca++ transporting, cardiac muscle, fast twitch 1)
- Ddx42 (DEAD box helicase 42)
- Bard1 (BRCA1 associated RING domain 1)
- Nalcn (sodium leak channel, non-selective)
- Cebpb (CCAAT/enhancer binding protein beta)
- Ghrl (ghrelin)
- Igf1 (insulin-like growth factor 1)
- Il1rn (interleukin 1 receptor antagonist)
- Tnfrsf1a (tumor necrosis factor receptor superfamily, member 1a)
- Azgp1 (alpha-2-glycoprotein 1, zinc)
- Gdf15 (growth differentiation factor 15)
- Tymp (thymidine phosphorylase)
- Parl (presenilin associated, rhomboid-like)
- Cxcl15 (C-X-C motif chemokine ligand 15)
- Map3k7 (mitogen-activated protein kinase kinase kinase 7)
- Tfam (transcription factor A, mitochondrial)
- Mefv (Mediterranean fever)
- Coq7 (demethyl-Q 7)
- Mstn (myostatin)
- Ptgs2 (prostaglandin-endoperoxide synthase 2)
- Ppara (peroxisome proliferator activated receptor alpha)
- Slc25a4 (solute carrier family 25 (mitochondrial carrier, adenine nucleotide translocator), member 4)
- Mc4r (melanocortin 4 receptor)
- Cd27 (CD27 antigen)
- Lta (lymphotoxin A)
- Pthlh (parathyroid hormone-like peptide)
- Tnf (tumor necrosis factor)
- Cdh6 (cadherin 6)
- Mgme1 (mitochondrial genome maintenance exonuclease 1)
- Myd88 (myeloid differentiation primary response gene 88)

Identifier: DOID:9001981
Synonyms: Weight Losses; Weight Reduction; Weight Reductions
Parent terms: is a Body Weight Changes
Child terms with annotated genes: Emaciation (37)
